Structure: forelimb digit 3 mesenchyme
Species: Mus musculus
Database: Alliance of Genome Resources curated wild-type expression
Identifier: EMAPA:17437
Parent terms: is a forelimb digit mesenchyme; part of forelimb digit 3
Child terms with annotated genes: forelimb digit 3 metacarpus pre-cartilage condensation (2); forelimb digit 3 phalanx pre-cartilage condensation (2)
Aspect: anatomical structure

Genes expressed here (21):
- Adam12 (ADAM metallopeptidase domain 12): (TS23, RNA in situ) PMID:21267068
- Bnip3 (BCL2/adenovirus E1B interacting protein 3): (TS23, RNA in situ) PMID:21267068
- Col2a1 (collagen, type II, alpha 1): (TS20, RNA in situ) PMID:24726282
- Col8a1 (collagen, type VIII, alpha 1): (TS23, RNA in situ) PMID:21267068
- Foxc1 (forkhead box C1): (TS23, RNA in situ) PMID:21267068
- Foxf2 (forkhead box F2): (TS20, RNA in situ) PMID:14745957
- Gli1 (GLI-Kruppel family member GLI1): (TS20, RNA in situ) PMID:9152005
- Hoxd12 (homeobox D12): (TS20, RNA in situ) PMID:11850178
- Il16 (interleukin 16): (TS23, RNA in situ) PMID:21267068
- Nedd9 (neural precursor cell expressed, developmentally down-regulated gene 9): (TS23, RNA in situ) PMID:21267068
- Ntm (neurotrimin): (TS23, RNA in situ) PMID:21267068
- Podn (podocan): (TS23, RNA in situ) PMID:21267068
- Ptch1 (patched 1): (TS20, RNA in situ) PMID:9152005
- Rab28 (RAB28, member RAS oncogene family): (TS23, RNA in situ) PMID:21267068
- Runx3 (runt related transcription factor 3): (TS23, RNA in situ) PMID:21267068
- Sall1 (spalt like transcription factor 1): (TS21, RNA in situ) PMID:11404093
- Sec16b (SEC16 homolog B, endoplasmic reticulum export factor): (TS23, RNA in situ) PMID:21267068
- Sned1 (sushi, nidogen and EGF-like domains 1): (TS23, RNA in situ) PMID:21267068
- Thsd7a (thrombospondin, type I, domain containing 7A): (TS23, RNA in situ) PMID:21267068
- Utrn (utrophin): (TS23, RNA in situ) PMID:21267068
- Zim1 (zinc finger, imprinted 1): (TS23, RNA in situ) PMID:21267068

Further genes annotated to more specific terms (2):
Sox9, Stc1
